Organism: Bos taurus
Source: Gene Ontology annotations
Aspect: biological process
Evidence codes: IEA electronic annotation

Genes annotated directly (3):
- IL19 (interleukin 19): involved in, IEA
- IL20RB (interleukin 20 receptor subunit beta): involved in, IEA
- STAT3 (signal transducer and activator of transcription 3): involved in, IEA

GO term: interleukin-19-mediated signaling pathway
The series of molecular signals initiated by interleukin-19 binding to its receptor on the surface of a target cell, and ending with the regulation of a downstream cellular process, e.g. transcription.
Identifier: GO:0140854
Synonyms: IL19-mediated signalling pathway
Parent terms: is a cytokine-mediated signaling pathway
